Organism: Homo sapiens
Source: Enrichr library Rummagene transcription factors
Set type: gene sets mined from supplementary tables of open-access papers
Resource: https://rummagene.com/

Genes (34):
- NOTCH1 (notch receptor 1)
- LMO2 (LIM domain only 2)
- TRIM28 (tripartite motif containing 28)
- GATA2 (GATA binding protein 2)
- KLF13 (KLF transcription factor 13)
- ID1 (inhibitor of DNA binding 1)
- MAX (MYC associated transcriptional regulator X)
- KLF4 (KLF transcription factor 4)
- HOXA10 (homeobox A10)
- NFATC2 (nuclear factor of activated T cells 2)
- CEBPA (CCAAT enhancer binding protein alpha)
- STAT1 (signal transducer and activator of transcription 1)
- FLI1 (Fli-1 proto-oncogene, ETS transcription factor)
- E2F1 (E2F transcription factor 1)
- DDIT3 (DNA damage inducible transcript 3)
- ZNF217 (zinc finger protein 217)
- ZBTB18 (zinc finger and BTB domain containing 18)
- ETS1 (ETS proto-oncogene 1, transcription factor)
- NFKB1 (nuclear factor kappa B subunit 1)
- E2F2 (E2F transcription factor 2)
- YY1 (YY1 transcription factor)
- SP1 (Sp1 transcription factor)
- BRCA1 (BRCA1 DNA repair associated)
- IRF7 (interferon regulatory factor 7)
- EGR2 (early growth response 2)
- MAFB (MAF bZIP transcription factor B)
- EGR1 (early growth response 1)
- FOSB (FosB proto-oncogene, AP-1 transcription factor subunit)
- MXI1 (MAX interactor 1, dimerization protein)
- BCL6 (BCL6 transcription repressor)
- PPARG (peroxisome proliferator activated receptor gamma)
- IRF8 (interferon regulatory factor 8)
- SPI1 (Spi-1 proto-oncogene)
- BCL2 (BCL2 apoptosis regulator)

Gene set: PMC2810662-gb-2009-10-11-r121-S6.XLSX-Sheet1-KLF13 KLF13
Study: PMC2810662
